ZBTB46 (zinc finger and BTB domain containing 46)
Homo sapiens, ChEA3 tissue library, upper GI

Content: genes co-expressed with the factor in samples of this tissue

Co-expressed genes (300):
RBM17P3, NRBF2P4, TRAV39, CYP51A1P3, NOP56P1, SLC6A2, RPL12P23, METTL1, RPL12P16, ACRV1, CNTNAP1, CLVS1, FRG1GP, MAP2K4P1, MYADML, PRELID1P1, LRGUK, BRI3BPP1, RPL34P1, ZBTB38, OXLD1, DONSON, ZSCAN4, AC254788.1, SEMA3A,
ADGRF5P1, FMNL2, ELMO1, HEATR6, PMPCB, PRSS36, NT5M, GS1-124K5.2, WDTC1, RPL12P6, ESYT1, APOC1P1, UGT2B4, RPS7P14, NEDD1, RPSA2, IFIT5, CICP22, CH17-260O16.1, SEPHS2, RPS20P22, SEPTIN14P19, CLEC2D, CDH12P4, ZNF566,
AC019097.7, MEIS2, PSMB5, NBPF25P, RP11-162A12.3, MAPKBP1, RP11-894J14.5, FITM2, ENTPD2, SENP8, RFX4, SLCO5A1, SARDH, LYRM9, FOXD1, VKORC1, MGARP, GPI, NBPF2P, MYH10, CDH12P1, CDH12P3, RP11-974F13, TEX13C, RP11-974F13.1,
ADO, ZNF510, RP13-228J13.5, MTAP, DUT, C6orf136, CDA, GLB1L, SLC26A7, E2F1, THBS4, USP31, TBL1XR1, ASNSD1, RP11-730A19.5, SVEP1, CDK2, POT1, SLC35A5, SLC50A1, SMPD4P1, TMEM43, MCM3AP, DHX35, RPL7AP6,
KNG1, TNFRSF13B, C22orf42, AC092651.1, TFAM, THBS2, CCDC43, ARGFXP1, SLC6A9, DCUN1D2, BMS1, HEXA, FBLN1, AIDA, BMS1P2, SCAMP1, ZNF540, SLC29A1, DSE, ZC3HAV1L, SLC37A4, TSPOAP1, OGFR, ZNF45, GPATCH1,
ZNF587P1, ITPKB, RNLS, SLC25A27, BP-21201H5.1, ANKDD1A, CTD-2649C14.1, ZNF611, CAPN3, HAS2, MPDU1, HEXB, ZKSCAN7, RAB27B, FLVCR2, PRPS2, ABHD16A, PNPT1, KCNB1, ST6GALNAC6, ABHD4, PRICKLE2, WNT9A, LMF2, NMUR1,
CDKL1, ANKRD18EP, DDX28, HSPBAP1, ZNF410, C3orf80, AC073072.1, TMEM239, CCPG1, LINC03040, RP11-75L1.2, SELENON, RECQL4, FANCA, RP11-27I1.4, KIZ, RPL21P28, POLR2C, RAB11FIP5, FAM86C1P, TXLNG, SULT1A3, ULBP2, KIAA0040, PRIMA1,
TRIOBP, TP53TG3D, HCG4P7, NCKAP5, NOS2, LRP5, PRPF6, ZBTB45P2, C4BPA, CSAG3, LMOD1, AC093724.2, PPT1, ACSM5, IFNWP19, KRT8P46, RP11-453E17.3, LILRA5, NDUFV2P1, LINC03124, LA16C-60H5.7, RP11-752G15.4, PRRC1, SYNM, FAM91A3P,
GAPDHS, CPSF1P1, HCAR3, ACTG1P10, IDO1, PIP5KL1, RP11-496I2.5, AL589743.1, DUXAP8, NLRP3P1, FAM25G, NBEAP3, BZW2, CYP27B1, ANO5, FAM91A1, IGHE, BP-2189O9.2, BEND3P3, MEF2C, ZBTB32, CYP4F23P, HNRNPCP7, POLK, AC009120.3,
TUBA3D, CDRT15P1, SPTLC1P1, RNF2P1, HNRNPA1P7, IL9RP3, AF011889.5, RP11-723O4.3, TSLP, TRIM17, RIOX1, RP11-302F12.1, OS9, RP11-262H14.11, RP11-686G8.1, RP11-73B2.6, BMS1P3, AC068279.3, KRT18P7, LRRC37A15P, ULK4P2, CSMD1, NBPF7P, MYL9, AC010547.9,
PDXDC1, HPD, RP11-346M5.1, RAB1B, RP11-23J9.7, AC012501.3, KCTD11, SLCO4A1, KRT18P60, NUTM2A, ADAM21, RP11-274B21.2, KCNJ4, RP11-553K23.2, CACNA1S, RPA3, RPL23AP1, CTD-2575K13.6, RP11-495P10.10, XXBAC-BPG181B23.6, KRT8P47, RP11-55J15.2, AC010642.2, AC027682.1, RP11-50E11.2,
RP11-274B21.13, SPDYE18, PRIM2, CATSPERZ, AP002884.2, TRIM9, KRTAP5-2, TUBA3E, DDIT4L, RP11-605P22.1, RP11-10K17.3, CSAG1, SAA2-SAA4, CA3, IFITM4P, ZBTB45P1, UBE2L2, UBE2L4, CDRT15, RP11-690I21.3, AL450992.6, RP11-404P21.9, RP11-69H7.2, KCNJ12, ZNF263
